# hypotrichosis-lymphedema-telangiectasia syndrome (grouping)

Organism: Homo sapiens
Source: GenCC gene-disease validity submissions

Genes (1):
- SOX18 (SRY-box transcription factor 18): supportive (autosomal dominant, Orphanet) PMID:24697860

Identifier: MONDO:0007670
